ionization
Homo sapiens, Harmonizome dataset GeneRIF Biological Term Annotations

Set type: biological term
Association: gene-biological term associations from literature-supported statements describing functions of genes
Measurement: association by literature curation

Genes (18):
ABCB1, BNIP3, CA2, CISD1, EGFR, FABP6, KCNA4, KRAS, LCN1, MOCS3, MT1A, PLA2G7, PNP, SLC22A2, SNCA, SP7, TF, TNNI3
